Relations of Homo sapiens KCNJ4 in MSigDB transcription factor motif sets, through Pathway Commons

KCNJ4 has its expression controlled by MAZ; TCF3.